Organism: Homo sapiens
Source: miEAA, NPInter mature

microRNAs (8):
- hsa-miR-615-3p
- hsa-miR-4294
- hsa-miR-362-5p
- hsa-miR-3198
- hsa-miR-491-3p
- hsa-miR-500b-5p
- hsa-miR-4309
- hsa-miR-147b-3p

microRNA set: HIST4H4
